Gene set: PMC3218904__F2
Species: Homo sapiens
Database: Harmonizome dataset PFOCR Pathway Figure Associations 2023
Description: Network pathway analysis of down-regulated genes in the gene category mitotic cell cycle (Pathway Figure Optical Character Recognition, )
Study: PMC3218904
Link: https://pfocr.wikipathways.org/figures/PMC3218904__F2.html
Set type: pathway

Genes (58):
ACHE, AURKA, BCAT1, BRCA2, BUB1, CCNF, CDC23, CDC25B, CDC25C, CDC27, CDC7, CENPF, CES2, CETN3, CLPB, DUT, ESPL1, FAM117A, GINS2, GMNN, GTSE1, HNF4A, INA, INCENP, KPNA2,
MAP2, MAP2K1, MSH2, MSH6, MYC, NCAPG, NCAPH, NDC80, NEK1, NEK2, NEK4, PBK, PCNA, POLA1, POLE2, PPP2R1B, PRIM2, RAN, RNASE4, RRM2, SBNO2, SH3BGRL2, SLC25A19, SMC1A, SMC2,
SMC4, TP53, TPX2, TRUB2, TTK, UBE2C, YY2, ZNF175
